# Bronchioloalveolar Adenocarcinoma

Organism: Homo sapiens
Source: DisGeNET, curated associations
Class: Neoplastic Process

Associated genes (6):
- MIR130A (microRNA 130a): score 0.30; CTD; 1 papers
- MIR144 (microRNA 144): score 0.30; CTD; 1 papers
- MIR19A (microRNA 19a): score 0.30; CTD; 1 papers
- MIR345 (microRNA 345): score 0.30; CTD; 1 papers
- MIR362 (microRNA 362): score 0.30; CTD; 1 papers
- MIR497 (microRNA 497): score 0.30; CTD; 1 papers

UMLS: C0007120
